Organism: Mus musculus
Source: Mouse Genome Informatics, Mammalian Phenotype annotations of single-gene genotypes

Genes whose perturbation gives this phenotype (4):
- Gatm (glycine amidinotransferase (L-arginine:glycine amidinotransferase)): Gatm<em1Btlr>/Gatm<em1Btlr> PMID:28137860; Gatm<m1Btlr>/Gatm<m1Btlr> PMID:28137860
- Atp7a (ATPase, copper transporting, alpha polypeptide): Atp7a<Mo-vbr>/Y PMID:9342151
- Gamt (guanidinoacetate methyltransferase): Gamt<tm1Isb>/Gamt<tm1Isb> PMID:15028668
- Slc6a8 (solute carrier family 6 (neurotransmitter transporter, creatine), member 8): Slc6a8<tm1.2Clar>/Y PMID:21249153; Slc6a8<tm1.2Lbar>/Y PMID:25485098; Slc6a8<tm1.2Lbar>/Y PMID:27466184; 1 more

Further genes annotated to more specific terms (1):
Slc4a11

Phenotype: decreased creatine level
reduction in the amount of the amino acid that is found in muscle tissue of vertebrates as phosphocreatine and supplies energy for muscle contraction when metabolized
Identifier: MP:0010062
Synonyms: decreased creatin concentration; reduced creatin concentration; reduced creatine level
Parent terms: is a abnormal creatine level
Child terms with annotated genes: decreased circulating creatine level (2); decreased urine creatine level (4)
